Organism: Mus musculus
Source: PanglaoDB
Organ: GI tract
Germ layer: Endoderm

Canonical markers (6):
- Cartpt (CART prepropeptide)
- Gal (galanin and GMAP prepropeptide)
- Nmu (neuromedin U)
- Cck (cholecystokinin)
- Tac1 (tachykinin 1)
- Vip (vasoactive intestinal polypeptide)

Other markers (63):
Ahdc1, Arhgap26, Arhgef28, Astn1, Atf5, Cacna1b, Cacna1e, Casz1, Celf6, Chrna3, Cyb561, Cyth3, Dmkn, Efna5, Eml5, Fbxo7, Filip1, Flot2, Fstl5, Gcnt2, Gfra2, Golga7b, Gpr22, Hand2, Hivep3,
Hoxa5, Hoxb4, Hoxb5, Igf2bp3, Jph3, Lix1, Map6, Mfsd6, Myl1, Parva, Phox2b, Pik3ca, Pirt, Plce1, Plekha5, Ppp2r5b, Ret, Rgmb, Rgs3, Scn3a, Scn7a, Slc10a4, Slc18a3, Slc5a7, Slc7a14,
Snx21, Stxbp5, Tafa1, Tafa5, Tlx2, Tm4sf4, Tox, Tshz1, Ttbk2, Tub, Vezt, Vstm2l, Zdhhc2

Cell type: Enteric neurons
